# PMC11596949-medi-103-e40529-s003.xlsx-TCMSP_1-PGR_PGR

Organism: Homo sapiens
Source: Harmonizome dataset Rummagene Transcription Factor Associations 2026
Set type: transcription factor
Association: gene-transcription factor associations from automated text-mining of biomedical literature
Measurement: association by text-mining

Genes (262):
DIO1, TNF, ABCC1, F10, THBD, IL10, TOP2A, ODC1, CXCL8, SLPI, ACACA, HSD3B1, CALM1, RASSF1, ABAT, ECE1, ACADM, SULT1E1, NKX3-1, MMP10, GABRA1, PCOLCE, MMP3, OPRD1, AHSA1,
BIRC5, GOT1, PSMD3, KLF7, MMP9, CDK1, AKR1C3, TGFB1, LTA4H, CD14, ICAM1, LDLR, ACP3, CHRM1, HMOX1, ACHE, SIRT1, LBP, AR, COL1A1, PPP3CA, KCNH2, IFNG, MAPK8, DRD4,
EIF6, HSPA5, MYC, CDC37, VEGFA, CYP1A2, CYP2B6, ADH1C, VCAM1, PTGER3, FOSL2, COL3A1, FASN, UGT1A1, CA2, ALOX5, DRD2, INSR, CYP1A1, ERBB2, ACOX1, IKBKB, CYP3A4, CHRM4, ADRA1B,
HTR2C, PTEN, GABRA3, BACE1, ATP5F1B, CHUK, AKR1B1, CCND1, RAF1, GSTM1, GSTP1, SLC2A4, DRD1, CASP8, PRKCA, PARP1, ESR2, GRIA2, NCOA2, HK2, MMP1, SERPINE1, KDR, SREBF1, OLR1,
ADIPOQ, CDK4, CHRM2, NR3C2, IRF1, HIF1A, HADHB, ADRA2A, AKR1C1, RUNX2, SOAT1, CTSD, ADRA2B, SPP1, HMGCR, SOAT2, EHHADH, ECI1, HSD3B2, HAS2, NFKBIA, MAOB, DECR1, PLAT, MAP2,
CYP1B1, MAPK3, PLB1, ALB, XDH, CHRNA2, DRD5, ADRA1A, DUOX2, PPARG, NPEPPS, CES1, PDE3A, PON1, CD40LG, PTPN1, MT-ND6, CLDN4, DCAF5, NOX1, CACNA1S, CCL2, PRKCB, SELE, CASP7,
G6PD, PKIA, IL1A, RXRA, RELA, CDKN1A, MAPK14, BAX, CHRM3, MMP2, CHEK2, IGFBP3, JUN, CYP19A1, ACLY, MAPK10, HSF1, CHRM5, PPARD, MGAM, BCL2L1, PTGS2, HTR3A, RB1, CASP3,
ESR1, POR, CCNB1, EGFR, PYGM, AKT1, RXRB, CXCL10, HTR2A, NR1I2, AHR, IL2, ELK1, HSP90AB1, APOB, SOD1, DPP4, PRSS1, CDKN2A, IL1B, SLC6A3, PPARA, F7, NFE2L2, STAT1,
GSTM2, GSR, MAOA, E2F1, PDE10A, PIM1, CASP9, SLC6A4, MAPK1, IL6, KCNMA1, EGF, SLC6A2, NR1I3, NOS2, AUH, ADRB1, ADRB2, PIK3CG, BCL2, GABRA5, BAD, NQO1, RASA1, NOS3,
ADRA2C, CTRB1, NCOA1, ADRA1D, GJA1, TOP1, IGF2, MTTP, OPRM1, CXCL11, DGAT2, CHEK1, PTGS1, RUNX1T1, IL4, CAT, F3, ERBB3, HSPB1, MPO, E2F2, NOX3, STAT3, NCF1, CAV1,
CXCL2, FOS, CDK2, GABRA2, GSK3B, PLAU, SCN5A, ABCG2, CTNNB1, CCNA2, TP53, CRP

Study: PMC11596949
